NCIH1395 LUNG
Homo sapiens, Enrichr library Cancer Cell Line Encyclopedia

Set type: genes highly expressed in a cancer cell line relative to other lines
Resource: https://portals.broadinstitute.org/ccle/home

Genes (292):
ARMH4, TNRC6C, TEX47, ADRM1, CACNB4, LDHD, GPC5, HIGD1A, HPN, TMEM61, WIPF3, SCGB2A2, EOMES, LOC400794, DKKL1, SPINK13, COX7B2, SDHC, LINC00319, LTB4R2, PLA1A, NR4A3, KLHDC7A, PADI1, FLVCR2,
CTNND2, ARHGEF38, ACP2, BTBD9, CACNA1D, FGB, PVT1, ACADL, SLC50A1, ATP1A3, MUC5B, UGT2B15, CPS1-IT1, RND1, GFPT1, CREB3L4, PVALB, AKAP19, CEACAM5, SNAPC5, DEFB118, SPINK1, GSDMC, HACL2, GABARAPL3,
LOC100130987, UBXN10, NPR3, SLC35F6, LOC100506860, C8G, AGT, CXCL17, H2BW2, SCGB1D2, ABCG5, PTCH2, AKR7A3, CYP27B1, CASP9, SLC4A4, CCDC149, LOC100287813, SPRR1A, ECEL1, C2CD4A, LOC100505668, GOLT1A, IGSF5, SRGAP3-AS2,
C3orf18, OSBPL2, CALR3, URB1, ARX, DSCAM-AS1, C5orf47, MCOLN1, HORMAD1, OR7A5, SHANK1, TFF1, NDUFB10, ADRA2A, TMEM116, YIPF2, LOC145837, LOC100127888, CRCT1, CGA, SERPINI1, MUC13, LOC100302650, TRIM78P, SLC1A2,
LOC100129917, LOC100505870, FSTL4, LOC728613, HCN3, RBBP8NL, KCNU1, TCP11L2, BAIAP3, HABP2, FAM81A, LYSMD1, ITIH2, KCNIP3, PPARGC1A, F7, ACMSD, MINDY3, HAX1, HTR2A, PIP, CGREF1, COQ9, ALG8, LOC100505985,
LOC100652770, ZDHHC24, CCNJL, FGG, CRISP2, ANG, FGL1, COX10, CD14, SLC49A3, UQCRC2, RILP, LOC284294, CYCS, PRRG2, CPS1, MCF2, ENSA, CALCA, GPR108, NKX2-3, DNAAF1, PSG9, PSG4, ADGRF4,
CLEC4GP1, PFKFB2, RNF14, FFAR2, JTB, MTARC2, LOC100131607, LOC100507675, TMEM147, HMGCS2, PIERCE2, ELAPOR1, CA13, P2RY6, HYAL1, LOC338651, PAX5, FGA, UBE2Q1, HTN3, SNX27, STEAP4, RASSF10, OVGP1, GALK2,
SULT1C2, MRPL35, OTOR, RNASE4, CATSPERB, BCKDK, MMACHC, FAM184B, YIPF3, TF, FLJ31356, MAGEA8, CYP11A1, SFTPC, FNDC4, RASD1, LOC100505938, GABRA5, TARS2, FSIP1, SPON2, CACNB2, CCNP, ECM1, CALCB,
AFAP1-AS1, ABCC8, INSL4, NDRG2, GRK4, SSR1, RPS21, ODR4, LOC388387, LOC100129935, SBSPON, CRYM, CAPN14, CCDC160, TANGO2, CD163L1, OLIG1, UQCRB, SYT9, NR0B1, PALMD, MDH1, ZSCAN12P1, HAR1A, LRRC73,
LGSN, SPATA18, LRTOMT, LOC100506130, PTP4A1, KRT83, CAPN9, ZBTB7B, ODAD3, RFX6, LINC00323, TMEM86A, WNT1, TTC13, CEACAM7, LRRC52, SMOC1, WNT10B, USHBP1, SUCLG1, PRADC1, GFM2, SDF2L1, KCNK15, MINDY1,
C1orf56, SCAMP3, LOC100505989, BAG1, SAMD12, SRRM3, HSPA12B, LOC100507670, SLC25A18, AFTPH, LOC100506125, RORC, MPV17L, LTAP1, AZGP1, SYT13, CFAP96, SERHL2, LINC00028, DPM3, BEGAIN, MAPK4, CCN3, NOS1, CAPN13,
CDKL2, CCK, CABLES2, RNF103, FXYD4, ACSS3, SCN1B, KRTCAP2, NOSTRIN, DDIT4L, MROH2A, SCGB2A1, ABCA12, HPYR1, DCDC2B, LOC440335, IDH3A
